Gene list: HP_POLYNEUROPATHY
Species: Homo sapiens
Database: MSigDB 2026.2.Hs, Human Phenotype Ontology
Description: Polyneuropathy. A generalized disorder of peripheral nerves. [https://orcid.org/0000-0002-0736-9199]
Exact source: HP:0001271

Members (76):
ABCC8, ABCD1, AIFM1, ALAD, ARHGAP19, ARL6IP1, ATP7B, ATXN10, B2M, BCKDK, CD59, COQ4, COQ7, COX18, CYP7B1, DARS2, DGUOK, DHH, DMXL2, EDNRB, ERCC6, ERCC8, FDXR, FUCA1, GCLC,
GRM1, GSN, HLA-DQA1, HLA-DQB1, HYCC1, ITPR3, KLC4, LDB3, LITAF, MPV17, MT-ATP6, MT-CO3, MT-CYB, MT-ND1, MT-ND2, MT-ND4, MT-ND4L, MT-ND5, MT-ND6, MTRFR, MYD88, MYOT, NAGS, NDC1, NF1,
NF2, NGLY1, OPA1, PDYN, PEX11B, PEX12, PEX7, PMM2, PRPS1, PSAP, PSMC3, PTCRA, RAB32, RNU6ATAC, RPIA, SEPTIN9, SETX, SLC12A6, SNAP29, SPTBN1, SYNE1, TBC1D24, TBCB, TMEM70, TTR,
UQCRC1
